# DG(20:5(5Z,8Z,11Z,14Z,17Z)/20:3(8Z,11Z,14Z)/0:0)

Organism: Homo sapiens
Source: Harmonizome dataset HMDB Metabolites of Enzymes
Set type: metabolite
Association: protein-metabolite associations by manual literature curation
Measurement: association by literature curation

Genes (120):
BRAF, DEF8, PLPP3, CDIPT, LIPG, PLEKHM1P1, CDS2, DGKE, PLCE1, PLCD3, MYO9A, UNC13B, DGKZ, CEL, CHN1, VAV2, RAPGEF2, DGKH, DGKD, CHN2, CDS1, PRKCD, PRKD1, PNPLA4, LPL,
DGKK, RAF1, ARAF, DGAT2, MOGAT2, PRKCI, PNLIPRP3, PLCG2, ARHGAP29, VAV3, PRKCQ, PLPP1, PNPLA2, LIPF, PCYT1A, AGK, RASGRP1, ROCK1, PRKD3, DGAT2L6, ARHGEF2, PLPP2, LIPE, KSR1, RASGRP3,
SNTG1, AWAT2, TRPC7, PLCD4, PLEKHM3, GAL3ST1, DGKG, PRKCE, CDC42BPA, RASSF1, PNPLA3, UNC13A, PLCB4, RASSF5, PRKCB, PNLIPRP2, PDZD8, SGMS2, DGKQ, PLEKHM1, PLCB1, RASGRP2, DAGLA, DGKB, PGS1,
SGMS1, RASGRP4, DGKA, PLCG1, PLCH1, RACGAP1, ROCK2, TRPC3, MOGAT1, PRKCH, PNLIPRP1, PNLIP, VAV1, CDC42BPG, LIPC, CIT, DGAT1, CDC42BPB, PLCD1, PRKCA, PRKD2, GMIP, PLCB3, AWAT1, MYO9B,
UNC13C, MOGAT3, PRKCZ, STAC3, PITPNM1, PLCH2, STAC2, STAC, ARHGAP45, AKAP13, PLCZ1, PLCB2, DGKI, DAGLB, ARHGEF28, CHPT1, KSR2, PRKCG, TRPC6, TNS2

Link: http://www.hmdb.ca/metabolites/HMDB07575
